Disease: type 2 diabetes mellitus (part 2 of 2)
Species: Mus musculus
Database: Rat Genome Database disease ontology annotations
Description: A diabetes mellitus that is characterized by high blood sugar, insulin resistance, and relative lack of insulin.
Identifier: DOID:9352
Synonyms: adult-onset diabetes mellitus; diabetes mellitus, noninsulin-dependent, late-onset; Diabetes Mellitus, Type II; Diabetes mellitus with hyperinsulinemia; insulin-resistant diabetes mellitus; Ketosis-Resistant Diabetes Mellitus
Parent terms: is a diabetes mellitus
Child terms with annotated genes: lipoatrophic diabetes mellitus (3); diabetic angiopathy (209); Type 2 Diabetes Mellitus 5 (1); Noninsulin-Dependent Diabetes Mellitus with Deafness (3); Type 2 Diabetes Mellitus 1 (3)
Evidence codes: EXP inferred from experiment; IAGP association of genotype and phenotype; IDA direct assay; IEP expression pattern; IMP mutant phenotype; ISO sequence orthology

Genes annotated directly, continued:
- Apod: ISO PMID:15369805; ISO PMID:7895459
- Cd40lg: ISO PMID:16423632; ISO PMID:19280268
- Apoa5: ISO PMID:16039297; ISO PMID:17548321
- Ankrd23: ISO PMID:12456686
- Gclm: ISO from CTD PMID:32715377
- Hmg20a (high mobility group 20A): ISO from CTD PMID:21874001
- Hsd11b2: ISO PMID:17519316
- Cp: ISO PMID:19834873
- Mtr: ISO PMID:21818837
- Ada: ISO PMID:15168879
- Socs3: IEP PMID:17513737; ISO PMID:15331532 | treatment, ISO PMID:29110587
- Cyb5r4: IAGP from MouseDO; ISO PMID:15504981
- Lta: onset, ISO PMID:15729581
- Mapk9: ISO PMID:21911753
- Apc: ISO from ClinVar PMID:1316610
- Mmp9: ISO PMID:17320450; ISO PMID:18552985 | treatment, ISO PMID:23204894
- Hk1: ISO from CTD PMID:16123366
- Ctsl: ISO PMID:19074676 | susceptibility, IEP PMID:12941783
- Wfs1: ISO from ClinVar PMID:10521293; ISO PMID:11916957; ISO PMID:12107816; 2 more | susceptibility, ISO PMID:21713316
- Mir130b: ISO from CTD PMID:24478399
- Col11a1: ISO from ClinVar PMID:28492532
- Mapk8ip1: ISO from CTD; ISO from ClinVar; ISO from OMIM
- Ift74: ISO from ClinVar PMID:25741868
- Atp2a1: ISO PMID:22009485
- Lpl: ISO from ClinVar; ISO PMID:18321693; ISO PMID:18985010; 1 more | treatment, ISO PMID:29981201
- Mir377: ISO from CTD PMID:28545106
- Nos3: ISO from CTD PMID:12716763; ISO PMID:18356581
- Fgg: ISO PMID:7974333
- Cnksr2: ISO from CTD PMID:30718926
- Aanat: ISO PMID:16441550
- Mir215 (microRNA 215): ISO from CTD PMID:28545106
- Ace: ISO from GAD PMID:15118671 | susceptibility, ISO PMID:24452036
- Mir144: ISO from CTD PMID:28545106
- Ahi1: ISO PMID:20045148; ISO from ClinVar PMID:28492532
- Adrb3: onset, ISO PMID:16444766 | susceptibility, ISO PMID:17727676
- Nampt: ISO PMID:16234302; ISO PMID:18410550
- Gpd2: ISO from CTD PMID:16123366; ISO from ClinVar PMID:25741868 | susceptibility, ISO from OMIM
- Crtc2: ISO PMID:23595987 | treatment, IMP PMID:19706791
- Hnf1a: IAGP from MouseDO; ISO from OMIM; ISO from ClinVar PMID:10027594; 5 more | onset, ISO PMID:18003757; ISO PMID:27087001 | susceptibility, ISO PMID:18332101; ISO PMID:20716378; ISO PMID:21208426; 1 more
- Mir1306: ISO from CTD PMID:28545106
- Aqp7: ISO PMID:29783856
- Fabp3: susceptibility, ISO PMID:12872269
- Esr1: ISO PMID:17097034; ISO PMID:18854778
- Rrad: ISO PMID:10024077; ISO PMID:15161552
- Vwf: susceptibility, ISO PMID:16443791
- Lcn2: ISO PMID:19949414
- Mir27a: ISO from CTD PMID:28545106
- Gsk3b: IMP PMID:20821187 | treatment, ISO PMID:27164497
- Apom (apolipoprotein M): susceptibility, ISO PMID:16572495
- Nkx6-1: ISO from CTD PMID:16123366
- Men1: ISO from ClinVar PMID:24915123
- Becn1: treatment, ISO PMID:21820301
- Itga1: ISO from CTD PMID:30718926
- Angptl3: IEP PMID:15094378
- Hk2: IEP PMID:7813813; ISO PMID:11319725
- Mir335: ISO from CTD PMID:28545106
- Dgkd: ISO from CTD PMID:30718926
- Mks1: ISO from ClinVar PMID:24608809
- Axl: ISO PMID:10528229
- Fas: ISO from CTD PMID:16123366
- Cpb2: ISO PMID:11836301
- Gstm1: ISO from CTD PMID:22652274 | susceptibility, ISO PMID:17979505; ISO PMID:20739761
- Syt7 (synaptotagmin VII): ISO PMID:22939844
- Gpt: ISO PMID:25865565
- Syt11: ISO PMID:22939844
- Nog: IEP PMID:21193740
- Thbd (thrombomodulin): ISO PMID:17090405; ISO PMID:17195062 | disease progression, ISO PMID:11738074
- Foxc2: ISO PMID:15523639
- Nf1: ISO from ClinVar PMID:10678181
- Abca1: ISO from ClinVar PMID:28492532 | onset, ISO PMID:18003760
- Casp12: ISO PMID:23032698
- Mir1249: ISO from CTD PMID:28545106
- Slc5a2: ISO from ClinVar PMID:14569097
- Icam1: ISO PMID:18299691; ISO PMID:20388520; ISO from CTD PMID:24513509
- Usf1: ISO PMID:18445538 | susceptibility, ISO PMID:18593823
- Akt1: IAGP PMID:19289493; ISO PMID:19052261; ISO from CTD PMID:31626838 | treatment, ISO PMID:24735788
- Ptgis: ISO PMID:24225501
- Syt13: ISO PMID:22939844
- Hnf4a: IEP PMID:19179483; ISO from OMIM; ISO from ClinVar PMID:10051618; 3 more | susceptibility, ISO PMID:18028455; ISO PMID:18332101; ISO PMID:18728231
- Ksr2: ISO from ClinVar PMID:24209692; ISO from CTD PMID:30718926
- Map3k8: IEP PMID:28724746
- Ppard: IAGP from MouseDO; ISO PMID:16804087
- Bche: ISO from GAD PMID:15118671; ISO PMID:16442234 | susceptibility, ISO PMID:11793025
- Prkce: ISO PMID:26398746
- Gh: treatment, ISO PMID:26379831
- Sphk1: ISO PMID:17265031
- Mir200a: ISO from CTD PMID:28545106
- Hsd11b1: ISO PMID:14697232 | susceptibility, ISO PMID:28750217
- Adamts9: ISO from CTD PMID:18372903
- Pdcd1 (programmed cell death 1): IEP PMID:23219834
- Mefv: ISO from ClinVar PMID:10090880
- Sdc4: IEP PMID:14633120
- Man2b1: ISO from ClinVar PMID:28492532
- Iapp: IAGP from MouseDO; ISO from CTD PMID:16123366; ISO PMID:18641056; 2 more
- Mtor (mechanistic target of rapamycin kinase): ISO PMID:23165862 | susceptibility, ISO PMID:28536139
- Pla2g7: ISO PMID:22399516
- Glis3: ISO from CTD PMID:22158537; ISO from ClinVar PMID:28492532
- Cd38: ISO PMID:12242463; ISO PMID:7669044; ISO PMID:9754820
- Fxn: ISO PMID:9588463
- Nos1: ISO PMID:16323284
- Ak1: ISO PMID:20127051
- Pik3c2a: ISO PMID:21127054
- Gclc: ISO from CTD PMID:32715377
- Hmox1: ISO from CTD PMID:12136229; ISO PMID:17991645 | treatment, ISO PMID:23731386
- Plcg2: ISO from ClinVar PMID:25741868
- Casq1: ISO PMID:15561962; ISO PMID:15561963; ISO PMID:18269685
- Cyba: ISO from CTD PMID:15531508
- Arrb2: treatment, ISO PMID:24337852
- Mir375: ISO from CTD PMID:28545106
- Frzb: ISO PMID:28240822
- Mapk1: IEP PMID:28757391; ISO PMID:21911753; ISO PMID:27259299 | treatment, IMP PMID:26860984; ISO PMID:19164460
- Cyp2c65: ISO PMID:16325295
- Grb14 (growth factor receptor bound protein 14): ISO from CTD PMID:21874001 | susceptibility, ISO PMID:27281273
- Mir532: ISO from CTD PMID:24478399
- Jade2: ISO from CTD PMID:28869590
- Tnfrsf11b: severity, ISO PMID:22050177
- Casp7: ISO PMID:23032698
- Mir483: ISO from CTD PMID:28545106
- Hfe: ISO PMID:30291871 | susceptibility, ISO PMID:20097100
- Smad5 (SMAD family member 5): ISO from CTD PMID:20079400
- Mapk8: ISO PMID:21911753
- Tnfrsf1b: ISO from CTD PMID:11882518
- Serpinf1: ISO PMID:17653050; ISO PMID:18715664 | severity, ISO PMID:24530621 | treatment, ISO PMID:24530621
- Clcn1: ISO from ClinVar PMID:10737121
- Alms1: ISO from ClinVar PMID:22876109
- Timp3: ISO PMID:19633828 | disease progression, ISO PMID:31691506
- Igf2: IMP PMID:10727441; ISO PMID:17476475
- Sirt3: ISO PMID:23397292
- Ggt1: ISO PMID:19936701
- Igf2bp2: ISO from CTD; ISO from ClinVar | susceptibility, ISO from OMIM
- Slc22a3: ISO from CTD PMID:28869590
- Hsd17b3 (hydroxysteroid (17-beta) dehydrogenase 3): ISO PMID:18481435
- Scn4a: ISO from ClinVar PMID:1310898
- Arx: ISO PMID:16772326
- Fga: ISO PMID:7974333
- Bax: ISO from CTD PMID:31626838 | treatment, ISO PMID:22543177
- Ctsb: ISO PMID:19367387
- Tlr2: ISO PMID:24878329
- Slc2a1: ISO PMID:18613291; ISO from CTD PMID:9589670
- Hsd3b1: ISO PMID:18481435
- Cxcl12 (C-X-C motif chemokine ligand 12): ISO PMID:18451752
- Mir98: ISO from CTD PMID:28545106
- Pms2: ISO from ClinVar PMID:28492532
- Fam234a: ISO from CTD PMID:28869590
- Mir126a: ISO from CTD PMID:24478399
- Alox12: ISO PMID:9500559
- Vegfa: ISO PMID:16139132
- Hsf1: IEP PMID:24496227
- Ndufs1: ISO from ClinVar PMID:22200994
- Smim43 (small integral membrane protein 43): ISO from CTD PMID:28869590
- Ift57: ISO from ClinVar PMID:25741868
- Mtnr1a: ISO PMID:16441550
- Ppargc1a: IEP PMID:22561641; ISO from CTD PMID:15592662; ISO PMID:17158179; 3 more | susceptibility, ISO PMID:18162502 | treatment, IDA PMID:23250358; ISO PMID:22824914
- Mir744: ISO from CTD PMID:28545106
- Aldob (aldolase B, fructose-bisphosphate): ISO PMID:12646233; ISO PMID:19106228
- Scn1b: ISO PMID:22581745
- Gckr: ISO PMID:11473043; ISO PMID:18556336; ISO PMID:19241058; 2 more
- S100a6: ISO from CTD PMID:16123366
- Mir30a: ISO from CTD PMID:28545106
- Mir29a: ISO PMID:29374012; ISO PMID:33116722
- Mif: ISO PMID:16571782
- Ppp1r3a: IAGP from MouseDO; ISO from CTD; ISO from OMIM; 4 more | onset, ISO PMID:12831406
- Apoh (apolipoprotein H): ISO PMID:16126948
- Gipr (gastric inhibitory polypeptide receptor): ISO PMID:11334402; ISO PMID:19386626
- Ptprd: susceptibility, ISO PMID:27281273
- Agt: ISO PMID:17170378
- Col5a1: ISO from ClinVar PMID:25741868
- mt-Co1: ISO from ClinVar PMID:15647368
- Ucp2: IEP PMID:11440717; IEP PMID:11587528; ISO PMID:15356383; 2 more
- Auts2: ISO from CTD PMID:30718926
- Smc1a: ISO PMID:33775663
- Pon1: ISO PMID:17949258; ISO PMID:18290860; ISO PMID:19328014 | severity, ISO PMID:10677395
- Vps13b: ISO from ClinVar PMID:25741868
- Nlrp3: ISO from ClinVar PMID:11687797
- Ryr1: ISO from ClinVar PMID:11873057
- Thada: ISO from CTD PMID:18372903
- Nfatc2: ISO from CTD PMID:30718926
- Selp: ISO PMID:17598012
- Mras: ISO from CTD PMID:28869590
- Fuca1: ISO PMID:16176171
- Abcc2: IDA PMID:18189363; ISO PMID:15319330; ISO PMID:25152023
- St6gal1: ISO from CTD PMID:21874001
- Nos2: IEP PMID:21963495; ISO from CTD PMID:16959961; ISO PMID:18773271 | susceptibility, ISO PMID:19395279
- C3: ISO from CTD PMID:20504758
- Aoc3: IMP PMID:14656718; ISO PMID:12663473; ISO PMID:19336232
- Uts2: IEP PMID:19323985; ISO PMID:15476950; ISO PMID:18067077 | susceptibility, ISO PMID:15476949
- Btd (biotinidase): ISO from ClinVar PMID:10206677
- Ikbkb: ISO PMID:15685173
- Cyp2c38: treatment, ISO PMID:32742601
- Pik3c2g: susceptibility, ISO PMID:17991425
- Slc30a8: ISO from CTD PMID:19479076; ISO from ClinVar PMID:25741868 | susceptibility, ISO from OMIM
- Ugt1a6a: ISO PMID:23545594
- Prkcb: ISO from CTD PMID:15531508
- Pepd: ISO from CTD PMID:22158537
- mt-Tl1: ISO from ClinVar PMID:10799437
- Cisd2: ISO from CTD PMID:28869590
- Dkc1: ISO from ClinVar PMID:25741868
- Mir214: ISO from CTD PMID:28545106
- Nus1: ISO from CTD PMID:30718926
- Casp9: ISO PMID:16038259
- Arnt: ISO PMID:16096055
- Ctss: ISO PMID:33062070
- Mthfr: susceptibility, ISO PMID:16828193; ISO PMID:21186995
- Ghrl: susceptibility, ISO PMID:18848536
- Rarres2: ISO PMID:30873215
- Abcc8 (ATP-binding cassette, sub-family C member 8): ISO from OMIM; ISO from ClinVar PMID:10194514; ISO from ClinVar PMID:10202168; 9 more | susceptibility, ISO PMID:15579791; ISO PMID:18346985
- Slc2a2: IAGP from MouseDO; ISO from OMIM; ISO from ClinVar PMID:11810292; 2 more | susceptibility, ISO PMID:17636114
- Tmem18: ISO from CTD PMID:28869590
- Nppb: ISO PMID:18192848; ISO PMID:22037102
- Gck: IAGP from MouseDO; IAGP PMID:15161764; ISO from OMIM; 4 more | treatment, ISO PMID:22234649
- Mir409 (microRNA 409): ISO from CTD PMID:28545106
- Serpina12: treatment, ISO PMID:16030142
- Neurog3: ISO PMID:17146417
- Apoc2: ISO PMID:12733353; ISO PMID:3757210
- Lmf1 (lipase maturation factor 1): ISO from ClinVar PMID:25741868
- Ift172 (intraflagellar transport 172): ISO from ClinVar PMID:25741868
- Map1lc3a (microtubule-associated protein 1 light chain 3 alpha): treatment, ISO PMID:21820301
- Ece1 (endothelin converting enzyme 1): ISO from CTD PMID:16387788
- Dnmt1: ISO PMID:21818837
- Mmp2: ISO PMID:17320450
- Rbp4 (retinol binding protein 4, plasma): ISO PMID:19506831; ISO PMID:20436266; ISO PMID:21645024 | disease progression, ISO PMID:17875187; ISO PMID:18973209; ISO PMID:24647386 | severity, ISO PMID:20058618 | susceptibility, ISO PMID:17174134; ISO PMID:18496666
- Gcg: ISO from CTD PMID:23466488
- Sod2: ISO from CTD PMID:15531508; ISO PMID:18423055
- Sod3 (superoxide dismutase 3, extracellular): ISO PMID:15990193
- Ccr2: ISO PMID:16631114
- Slc9a1: ISO PMID:22009485
- Mir485: ISO from CTD PMID:28545106
- Lepr: IAGP from MouseDO; ISO PMID:16772326; ISO PMID:18439701; 3 more | susceptibility, ISO PMID:17065694 | treatment, IMP PMID:16284652
- Prox1: ISO from CTD PMID:20081858
- Sod1 (superoxide dismutase 1, soluble): IDA PMID:16005359; ISO from CTD PMID:15531508; ISO PMID:18423055; 1 more
- Ptpn1: ISO from CTD; ISO PMID:11756316; ISO from ClinVar PMID:25741868 | susceptibility, ISO from OMIM
- Il10: ISO PMID:28843383 | susceptibility, ISO PMID:19031431
- Il1b: ISO PMID:28843383 | susceptibility, ISO PMID:21205020
- Serpine1 (serine (or cysteine) peptidase inhibitor, clade E, member 1): ISO PMID:19706694; ISO PMID:8236167 | treatment, ISO PMID:14614217
- Nr1d1: treatment, ISO PMID:23637135
- Ucp3: IEP PMID:11587528; ISO PMID:11723073; ISO PMID:15356383; 3 more | susceptibility, ISO PMID:11126413
- Gfpt1: ISO PMID:17574229
- Ptgds: ISO PMID:16384826
- Fabp2 (fatty acid binding protein 2, intestinal): ISO from ClinVar PMID:25741868
- Pnpla3: ISO PMID:31377187
- Mir423 (microRNA 423): ISO from CTD PMID:24478399
- Cckar: ISO PMID:16815799
- Mir142: ISO from CTD PMID:24478399
- Inppl1: ISO from CTD PMID:12086927; ISO PMID:12086927; ISO PMID:15220217
- Capn10: IEP PMID:22012129; ISO PMID:14646187; ISO PMID:14658759; 5 more
- Ccr5: ISO PMID:17966842 | treatment, ISO PMID:23063706
- Cat: ISO PMID:12357295; ISO from CTD PMID:15111504
- G6pc1: IEP PMID:8865366; ISO PMID:10866049; ISO PMID:16396963
- Pklr: susceptibility, ISO PMID:12196482
- Glo1: ISO PMID:18413187
- F2 (coagulation factor II): ISO PMID:17971179; ISO PMID:18487475
- Akr1b1: susceptibility, ISO PMID:15569136
- Cadm2: ISO PMID:28401323
- Mirlet7d: ISO from CTD PMID:28545106
- Adcy3: ISO PMID:29311636
- Gapdh: IDA PMID:28258188
- Cartpt: IEP PMID:27338624; ISO PMID:16443761; ISO PMID:27338624
- Ptgs2: ISO PMID:18706904

Genes annotated directly: IAGP from MouseDO (12):
- Ar (androgen receptor)
- Ctf1 (cardiotrophin 1)
- Fem1b (fem 1 homolog b)
- Foxm1 (forkhead box M1)
- Gadd45gip1 (growth arrest and DNA-damage-inducible, gamma interacting protein 1)
- Htr2c (5-hydroxytryptamine (serotonin) receptor 2C)
- Madd (MAP-kinase activating death domain)
- Nfe2l1 (nuclear factor, erythroid derived 2,-like 1)
- Phox2a (paired-like homeobox 2a)
- Ppp1r3c (protein phosphatase 1, regulatory subunit 3C)
- Prkci (protein kinase C, iota)
- Sdhb (succinate dehydrogenase complex, subunit B, iron sulfur (Ip))

Genes annotated directly: ISO from ClinVar (14):
Chmp2b, Cul4b, Mc4r, Ash1l, Scaf1, Rbpjl, Rfx6, Col4a1, Cav1, Abcg8, Ptf1a, Prmt7, Cubn, Sim1

Shown not to apply (48):
- Adipor2 : no association, ISO PMID:19631916
- Adrb2 : no association, ISO PMID:17221209
- Adrb3 : no association, ISO PMID:19659999
- Ager : no association, ISO PMID:11884895; ISO PMID:15896660; ISO PMID:22154374
- Agt : no association, ISO PMID:9258285
- Alms1 : no association, ISO PMID:16601972
- Apoa5 : no association, ISO PMID:17087641
- Bscl2 (BSCL2 lipid droplet biogenesis associated, seipin): no association, ISO PMID:12584444
- Casq1 : no association, ISO PMID:17681849
- Cdk4 : no association, ISO PMID:19695727
- Cpe : no association, ISO PMID:9662053
- Dio2 (deiodinase, iodothyronine, type II): no association, ISO PMID:17077128
- Esrra (estrogen related receptor, alpha): no association, ISO PMID:16755280
- F7 : no association, ISO PMID:11137328
- Fabp2 : no association, ISO PMID:16919542
- Foxa2 : no association, ISO PMID:10868949
- Foxc2 : no association, ISO PMID:12540636
- Fto : no association, ISO PMID:29410390
- Fxn : no association, ISO PMID:10102715
- Gck : no association, ISO PMID:8200206; ISO PMID:8314445
- Gstm1 : no association, ISO PMID:16413497
- Hnf1b : no association, ISO PMID:15883474
- Ide : no association, ISO PMID:16380485
- Il1rn : no association, ISO PMID:8786086
- Irs1 : no association, ISO PMID:15561966
- Lmna : no association, ISO PMID:17327461
- Lta : no association, ISO PMID:16132956
- Mthfr : no association, ISO PMID:19996639
- Neurod1 : no association, ISO PMID:15592940
- Pck1 : no association, ISO PMID:16620271; ISO PMID:16978381
- Pcsk1 : no association, ISO PMID:8666140
- Pdx1 : no association, ISO PMID:15170499
- Pklr : no association, ISO PMID:19111066
- Pon1 : no association, ISO PMID:9591753
- Pparg : no association, ISO PMID:9918859
- Ppargc1a : no association, ISO PMID:12606537
- Ppargc1b (peroxisome proliferative activated receptor, gamma, coactivator 1 beta): no association, ISO PMID:16759305
- Ppp1r3a : no association, ISO PMID:10868947; ISO PMID:9653600
- Ptpn1 : no association, ISO PMID:15715684
- Retn : no association, ISO PMID:19381781
- Sell (selectin, lymphocyte): no association, ISO PMID:22119815
- Serpine1 : no association, ISO PMID:16855181
- Slc2a1 : no association, ISO PMID:7516306; ISO PMID:9789717
- Tlr4 : no association, ISO PMID:14578307
- Ucp2 : no association, ISO PMID:10382588
- Ucp3 : no association, ISO PMID:11484089
- Usf1 : no association, ISO PMID:16186412
- Wfs1 : no association, ISO PMID:18060660

Further genes annotated to more specific terms (104):
A2m, Ace2, Adcy8, Agtr1a, Alb, Ang, Angpt1, Apoa4, Apoc3, Aqp4, Ass1, Atg7, Bcor, Bdkrb1, Cald1, Calu, Ccn1, Cd28, Cd34, Cd59a, Cd59b, Cfb, Cfh, Cldn1, Clu,
Col5a2, Col6a3, Coro1c, Dll4, Eln, Elovl4, Eng, Enpp2, F13a1, Fn1, Gad2, Gc, Glul, Gp1ba, Gsr, H2-Ab1, H2-Eb1, H2-M2, H2-Q4, Hes1, Hey2, Hgf, Hras, Igfbp1, Il15,
Il18, Il1a, Il6ra, Ireb2, Itga4, Itgb3, Jag1, Kcnj10, Kdm1a, Keap1, Lrrc32, Mbl2, Mesp1, Mir126b, Mir15a, Mir17, Mir210, Mir21a, Mir23a, Mir320, Mir499, Mir93, Mmp14, mt-Te, mt-Tk,
Mysm1, Ngf, Notch1, Npr3, Nrp1, Nutf2, Ocln, Pdgfb, Pdgfrb, Pf4, Pgf, Plk4, Pten, Ptk2b, Ptx3, Rela, Robo1, Serpina3k, Serpina4-ps1, Sgf29, Slit2, Sparc, Srsf6, Stra6, Tbc1d4,
Thbs1, Thbs2, Timm44, Vtn
